# LINC01880

Organism: Homo sapiens
Source: Enrichr library lncHUB lncRNA Co-Expression
Set type: genes whose expression correlates most with the named gene across public RNA-seq samples
Resource: https://amp.pharm.mssm.edu/lnchub/

Genes (100):
ARSB TINAG POLH ACAD11 SLC16A9 CLTRN HAVCR2 AIFM1 GLB1L GLS BBOX1 SULT1C4 BCO1 SLC22A24 PKHD1 ACAD10 VCAM1 CDH6 SMTNL2 RBP5 ACSM2A FBXO17 HNF1B SLC28A1 GALNT11
TMEM200A DPP4 SEC14L6 SLC17A3 BICC1 DAB2 TMEM176B SLC22A2 HOGA1 MICU1 GALNT14 RETREG1 CMBL UGT2A3 ITM2B ABCB1 ACSM2B TMEM176A SMIM32 BEND7 ARHGEF28 CCDC198 PREPL SLC47A1 CLCN5
SLCO4C1 NR1H4 ASPA PDZK1IP1 SNX10 FAHD1 NPHP3-ACAD11 BKGD FNIP2 TSPAN33 PLIN2 SLC35F6 FAM149A USH1C TCN2 ENPEP TM4SF18 HAVCR1 SLC37A4 ALDH1A1 SLC6A13 SLC3A1 TMEM37 SLC5A10 TRABD2B
AGXT2 SHMT1 RAB11FIP5 SLC17A1 GGT1 FMO1 BIVM ACMSD BHMT2 ACAA2 LRP2 CRYZ RHOBTB1 SLC22A11 KL IMPA2 SLC16A4 GDA TMEM140 SNX29 KANSL1L KBTBD11 CNDP2 PDZK1 GLRX
